SLC35C2 (Homo sapiens): relations recorded in MSigDB transcription factor motif sets

SLC35C2 has its expression controlled by CEBPD; ELK1; ETS2; FOXI1; FOXJ1; FOXJ2; MEF2A; NFIL3; POU2F1; REPIN1; TBP; TEF.